preQ1 synthase activity
Escherichia coli K-12, Gene Ontology annotations

Catalysis of the reaction: 7-aminomethyl-7-carbaguanine + 2 NADP+ = 7-cyano-7-deazaguanine + 2 NADPH + 3 H+.

Identifier: GO:0033739
Synonyms: 7-aminomethyl-7-carbaguanine:NADP+ oxidoreductase activity
Parent terms: is a oxidoreductase activity, acting on the CH-NH group of donors, NAD or NADP as acceptor; is a oxidoreductase activity, acting on other nitrogenous compounds as donors, with NAD or NADP as acceptor
Aspect: molecular function
Evidence codes: IBA biological aspect of ancestor; IDA direct assay; IEA electronic annotation

Genes annotated directly (1):
- queF (7-cyano-7-deazaguanine reductase): enables, IDA PMID:15767583; IEA; IBA
